Relations of Homo sapiens DDRGK1 in MSigDB transcription factor motif sets, through Pathway Commons

DDRGK1 has its expression controlled by SP1.